mucopolysaccharidosis
Rattus norvegicus, Alliance of Genome Resources disease annotations

A lysosomal storage disease that involves the accumulation of glycosaminoglycans in the tissues and their excretion in the urine.

Identifier: DOID:12798
Synonyms: mucopolysaccharidoses
Parent terms: is a carbohydrate metabolic disorder; is a mucinoses; is a lysosomal storage disease
Child terms with annotated genes: mucopolysaccharidosis IX (1); mucopolysaccharidosis X (1); mucopolysaccharidosis II (1); mucopolysaccharidosis VI (4); mucopolysaccharidosis III (5); mucopolysaccharidosis I (1); mucopolysaccharidosis type VII (1); mucopolysaccharidosis IV (3)
Evidence codes: IEA electronic annotation; IEP expression pattern

Associated genes (5):
- Arsg (arylsulfatase G): implicated via orthology, IEA based on Arsg (Mmu)
- Gusb (glucuronidase, beta): marker, IEP PMID:2879381
- Hyal1 (hyaluronidase 1): implicated via orthology, IEA based on HYAL1 (Hsa)
- Naglu (N-acetyl-alpha-glucosaminidase): implicated via orthology, IEA based on K09E4.4 (Cel)
- Vps33a (VPS33A core subunit of CORVET and HOPS complexes): implicated via orthology, IEA based on VPS33A (Hsa)

Further genes annotated to more specific terms (14):
Adamts5, Arsb, Arsk, Ccl11, Coasy, Galns, Glb1, Gns, Hgsnat, Ids, Idua, Sgsh, Tnf, Tnfsf11
